Organism: Homo sapiens
Source: DisGeNET, curated associations
Class: Disease or Syndrome

Associated genes (13):
- PRDM1 (PR/SET domain 1): score 0.30; CTD; 1 papers
- DGKQ (diacylglycerol kinase theta): score 0.30; CTD; 1 papers
- FCGR2A (Fc gamma receptor IIa): score 0.30; CTD; 1 papers
- GTF2I (general transcription factor IIi): score 0.30; CTD; 1 papers
- IL12A (interleukin 12A): score 0.30; CTD; 1 papers
- STAT4 (signal transducer and activator of transcription 4): score 0.30; CTD; 2 papers
- TNFAIP3 (TNF alpha induced protein 3): score 0.30; CTD; 2 papers
- PTTG1 (PTTG1 regulator of sister chromatid separation, securin): score 0.30; CTD; 1 papers
- TNIP1 (TNFAIP3 interacting protein 1): score 0.30; CTD; 1 papers
- ITSN2 (intersectin 2): score 0.30; CTD; 1 papers
- PHIP (PHIP subunit of CUL4-Ring ligase complex): score 0.30; CTD; 1 papers
- IRAK1BP1 (interleukin 1 receptor associated kinase 1 binding protein 1): score 0.30; CTD; 1 papers
- NCF1 (neutrophil cytosolic factor 1): score 0.30; CTD; 1 papers

Disease: Sicca Syndrome
UMLS: C0086981
